Organism: Rattus norvegicus
Source: miRDB v6.0
Method: targets predicted by MirTarget, scored from 50 to 100; a score above 80 is most likely real

Predicted targets, score 80 to 90 (24):
Abhd13, Adamts9, Agpat4, Asb12, Calhm5, Capn6, Elf3, Homer1, Ldhb, Lyrm1, Meis3, Myo18a, Ndor1, Pbx1, Pidd1, Pla2g3, Plce1, Rnf39, Slamf6, Slc16a10, Slc66a2, Slco2a1, Tafa4, Wipf1

Predicted targets, score 90 to 100 (8):
- Appbp2 (amyloid beta precursor protein binding protein 2)
- Ficd (FIC domain protein adenylyltransferase)
- Nectin4 (nectin cell adhesion molecule 4)
- Pgm2 (phosphoglucomutase 2)
- Ppp1r3d (protein phosphatase 1, regulatory subunit 3D)
- Relch (RAB11 binding and LisH domain, coiled-coil and HEAT repeat containing)
- Smarcad1 (SNF2 related chromatin remodeling ATPase with DExD box 1)
- Xkr4 (XK related 4)

microRNA: rno-miR-1843b-5p
